Organism: Homo sapiens
Source: miEAA, GO Annotations indirect mature (part 1 of 2)

microRNAs (2310):
hsa-let-7a-2-3p, hsa-let-7a-3p, hsa-let-7a-5p, hsa-let-7b-3p, hsa-let-7b-5p, hsa-let-7c-3p, hsa-let-7c-5p, hsa-let-7d-5p, hsa-let-7e-5p, hsa-let-7f-1-3p, hsa-let-7f-2-3p, hsa-let-7f-5p, hsa-let-7g-3p, hsa-let-7g-5p, hsa-let-7i-5p, hsa-miR-1-3p, hsa-miR-1-5p, hsa-miR-100-3p, hsa-miR-100-5p, hsa-miR-101-3p, hsa-miR-101-5p, hsa-miR-103a-2-5p, hsa-miR-103a-3p, hsa-miR-103b, hsa-miR-105-5p,
hsa-miR-106a-3p, hsa-miR-106a-5p, hsa-miR-106b-3p, hsa-miR-106b-5p, hsa-miR-107, hsa-miR-10a-3p, hsa-miR-10a-5p, hsa-miR-10b-3p, hsa-miR-10b-5p, hsa-miR-1178-3p, hsa-miR-1178-5p, hsa-miR-1179, hsa-miR-1180-3p, hsa-miR-1180-5p, hsa-miR-1181, hsa-miR-1183, hsa-miR-1184, hsa-miR-1185-1-3p, hsa-miR-1185-2-3p, hsa-miR-1185-5p, hsa-miR-1193, hsa-miR-1197, hsa-miR-1199-3p, hsa-miR-1199-5p, hsa-miR-1200,
hsa-miR-1202, hsa-miR-1203, hsa-miR-1205, hsa-miR-1206, hsa-miR-1207-3p, hsa-miR-1207-5p, hsa-miR-1208, hsa-miR-122-3p, hsa-miR-122-5p, hsa-miR-1224-3p, hsa-miR-1224-5p, hsa-miR-1225-3p, hsa-miR-1225-5p, hsa-miR-1226-3p, hsa-miR-1226-5p, hsa-miR-1227-3p, hsa-miR-1227-5p, hsa-miR-1228-3p, hsa-miR-1229-3p, hsa-miR-1229-5p, hsa-miR-122b-3p, hsa-miR-122b-5p, hsa-miR-1231, hsa-miR-1233-3p, hsa-miR-1233-5p,
hsa-miR-1234-3p, hsa-miR-1236-3p, hsa-miR-1237-3p, hsa-miR-1237-5p, hsa-miR-1238-3p, hsa-miR-1238-5p, hsa-miR-124-3p, hsa-miR-124-5p, hsa-miR-1244, hsa-miR-1245a, hsa-miR-1245b-3p, hsa-miR-1245b-5p, hsa-miR-1246, hsa-miR-1247-3p, hsa-miR-1247-5p, hsa-miR-1248, hsa-miR-1249-5p, hsa-miR-1250-3p, hsa-miR-1250-5p, hsa-miR-1251-3p, hsa-miR-1251-5p, hsa-miR-1252-3p, hsa-miR-1252-5p, hsa-miR-1253, hsa-miR-1255a,
hsa-miR-1255b-2-3p, hsa-miR-1255b-5p, hsa-miR-1256, hsa-miR-1257, hsa-miR-1258, hsa-miR-125a-3p, hsa-miR-125a-5p, hsa-miR-125b-1-3p, hsa-miR-125b-2-3p, hsa-miR-125b-5p, hsa-miR-126-3p, hsa-miR-126-5p, hsa-miR-1260a, hsa-miR-1260b, hsa-miR-1261, hsa-miR-1262, hsa-miR-1263, hsa-miR-1264, hsa-miR-1266-3p, hsa-miR-1266-5p, hsa-miR-1267, hsa-miR-1268a, hsa-miR-1268b, hsa-miR-1269a, hsa-miR-1269b,
hsa-miR-127-3p, hsa-miR-127-5p, hsa-miR-1270, hsa-miR-1271-3p, hsa-miR-1271-5p, hsa-miR-1272, hsa-miR-1273c, hsa-miR-1273h-3p, hsa-miR-1273h-5p, hsa-miR-1275, hsa-miR-1276, hsa-miR-1277-3p, hsa-miR-1277-5p, hsa-miR-1279, hsa-miR-128-1-5p, hsa-miR-128-2-5p, hsa-miR-128-3p, hsa-miR-1281, hsa-miR-1283, hsa-miR-1284, hsa-miR-1285-3p, hsa-miR-1285-5p, hsa-miR-1286, hsa-miR-1287-3p, hsa-miR-1287-5p,
hsa-miR-1288-3p, hsa-miR-1288-5p, hsa-miR-1289, hsa-miR-129-1-3p, hsa-miR-129-2-3p, hsa-miR-129-5p, hsa-miR-1290, hsa-miR-1291, hsa-miR-1292-3p, hsa-miR-1292-5p, hsa-miR-1293, hsa-miR-1294, hsa-miR-1295b-3p, hsa-miR-1295b-5p, hsa-miR-1296-3p, hsa-miR-1296-5p, hsa-miR-1297, hsa-miR-1298-5p, hsa-miR-1299, hsa-miR-1301-3p, hsa-miR-1302, hsa-miR-1303, hsa-miR-1304-3p, hsa-miR-1304-5p, hsa-miR-1305,
hsa-miR-1306-5p, hsa-miR-1307-3p, hsa-miR-130a-3p, hsa-miR-130a-5p, hsa-miR-130b-3p, hsa-miR-130b-5p, hsa-miR-132-3p, hsa-miR-132-5p, hsa-miR-1321, hsa-miR-1322, hsa-miR-1323, hsa-miR-1324, hsa-miR-133a-3p, hsa-miR-133a-5p, hsa-miR-133b, hsa-miR-134-3p, hsa-miR-134-5p, hsa-miR-1343-3p, hsa-miR-1343-5p, hsa-miR-135a-3p, hsa-miR-135a-5p, hsa-miR-135b-3p, hsa-miR-135b-5p, hsa-miR-136-3p, hsa-miR-136-5p,
hsa-miR-137-3p, hsa-miR-138-1-3p, hsa-miR-138-2-3p, hsa-miR-138-5p, hsa-miR-139-3p, hsa-miR-139-5p, hsa-miR-140-3p, hsa-miR-140-5p, hsa-miR-141-3p, hsa-miR-141-5p, hsa-miR-142-3p, hsa-miR-142-5p, hsa-miR-143-3p, hsa-miR-143-5p, hsa-miR-144-3p, hsa-miR-144-5p, hsa-miR-145-3p, hsa-miR-145-5p, hsa-miR-1468-3p, hsa-miR-1469, hsa-miR-146a-3p, hsa-miR-146a-5p, hsa-miR-146b-3p, hsa-miR-146b-5p, hsa-miR-1470,
hsa-miR-147a, hsa-miR-148a-3p, hsa-miR-148a-5p, hsa-miR-148b-3p, hsa-miR-148b-5p, hsa-miR-149-3p, hsa-miR-149-5p, hsa-miR-150-3p, hsa-miR-150-5p, hsa-miR-151a-3p, hsa-miR-151a-5p, hsa-miR-151b, hsa-miR-152-3p, hsa-miR-152-5p, hsa-miR-153-3p, hsa-miR-153-5p, hsa-miR-1537-3p, hsa-miR-1537-5p, hsa-miR-1538, hsa-miR-1539, hsa-miR-154-3p, hsa-miR-154-5p, hsa-miR-155-3p, hsa-miR-155-5p, hsa-miR-1587,
hsa-miR-15a-3p, hsa-miR-15a-5p, hsa-miR-15b-3p, hsa-miR-15b-5p, hsa-miR-16-1-3p, hsa-miR-16-2-3p, hsa-miR-16-5p, hsa-miR-17-3p, hsa-miR-17-5p, hsa-miR-181a-2-3p, hsa-miR-181a-3p, hsa-miR-181a-5p, hsa-miR-181b-5p, hsa-miR-181c-3p, hsa-miR-181c-5p, hsa-miR-181d-3p, hsa-miR-181d-5p, hsa-miR-182-3p, hsa-miR-182-5p, hsa-miR-1825, hsa-miR-1827, hsa-miR-183-3p, hsa-miR-183-5p, hsa-miR-184, hsa-miR-185-3p,
hsa-miR-185-5p, hsa-miR-186-3p, hsa-miR-186-5p, hsa-miR-187-3p, hsa-miR-187-5p, hsa-miR-188-3p, hsa-miR-188-5p, hsa-miR-18a-3p, hsa-miR-18a-5p, hsa-miR-18b-5p, hsa-miR-1908-3p, hsa-miR-1908-5p, hsa-miR-1909-3p, hsa-miR-1909-5p, hsa-miR-190a-3p, hsa-miR-190a-5p, hsa-miR-190b-5p, hsa-miR-191-5p, hsa-miR-1910-3p, hsa-miR-1910-5p, hsa-miR-1912-3p, hsa-miR-1913, hsa-miR-1914-3p, hsa-miR-1914-5p, hsa-miR-1915-3p,
hsa-miR-1915-5p, hsa-miR-192-3p, hsa-miR-192-5p, hsa-miR-193a-3p, hsa-miR-193a-5p, hsa-miR-193b-3p, hsa-miR-193b-5p, hsa-miR-194-3p, hsa-miR-194-5p, hsa-miR-195-3p, hsa-miR-195-5p, hsa-miR-196a-3p, hsa-miR-196a-5p, hsa-miR-196b-5p, hsa-miR-197-3p, hsa-miR-197-5p, hsa-miR-1972, hsa-miR-1976, hsa-miR-198, hsa-miR-199a-3p, hsa-miR-199a-5p, hsa-miR-199b-3p, hsa-miR-199b-5p, hsa-miR-19a-3p, hsa-miR-19a-5p,
hsa-miR-19b-1-5p, hsa-miR-19b-2-5p, hsa-miR-19b-3p, hsa-miR-200a-3p, hsa-miR-200a-5p, hsa-miR-200b-3p, hsa-miR-200b-5p, hsa-miR-200c-3p, hsa-miR-200c-5p, hsa-miR-202-3p, hsa-miR-202-5p, hsa-miR-203a-3p, hsa-miR-203a-5p, hsa-miR-203b-3p, hsa-miR-203b-5p, hsa-miR-204-3p, hsa-miR-204-5p, hsa-miR-205-3p, hsa-miR-205-5p, hsa-miR-2052, hsa-miR-2053, hsa-miR-2054, hsa-miR-206, hsa-miR-208a-3p, hsa-miR-208a-5p,
hsa-miR-208b-5p, hsa-miR-20a-3p, hsa-miR-20a-5p, hsa-miR-20b-3p, hsa-miR-20b-5p, hsa-miR-21-3p, hsa-miR-21-5p, hsa-miR-210-3p, hsa-miR-210-5p, hsa-miR-211-3p, hsa-miR-211-5p, hsa-miR-2110, hsa-miR-2113, hsa-miR-2114-3p, hsa-miR-2114-5p, hsa-miR-2115-3p, hsa-miR-2116-3p, hsa-miR-2116-5p, hsa-miR-2117, hsa-miR-212-3p, hsa-miR-212-5p, hsa-miR-214-3p, hsa-miR-214-5p, hsa-miR-215-3p, hsa-miR-215-5p,
hsa-miR-216a-3p, hsa-miR-216a-5p, hsa-miR-216b-3p, hsa-miR-216b-5p, hsa-miR-217-5p, hsa-miR-218-1-3p, hsa-miR-218-2-3p, hsa-miR-218-5p, hsa-miR-219a-1-3p, hsa-miR-219a-5p, hsa-miR-219b-3p, hsa-miR-22-3p, hsa-miR-22-5p, hsa-miR-221-3p, hsa-miR-221-5p, hsa-miR-222-3p, hsa-miR-222-5p, hsa-miR-223-3p, hsa-miR-223-5p, hsa-miR-224-3p, hsa-miR-224-5p, hsa-miR-2276-3p, hsa-miR-2276-5p, hsa-miR-2277-3p, hsa-miR-2277-5p,
hsa-miR-2278, hsa-miR-2355-3p, hsa-miR-2355-5p, hsa-miR-2392, hsa-miR-23a-3p, hsa-miR-23a-5p, hsa-miR-23b-3p, hsa-miR-23b-5p, hsa-miR-23c, hsa-miR-24-1-5p, hsa-miR-24-2-5p, hsa-miR-24-3p, hsa-miR-2467-3p, hsa-miR-2467-5p, hsa-miR-25-3p, hsa-miR-25-5p, hsa-miR-2681-3p, hsa-miR-2681-5p, hsa-miR-2682-3p, hsa-miR-2682-5p, hsa-miR-26a-1-3p, hsa-miR-26a-2-3p, hsa-miR-26a-5p, hsa-miR-26b-3p, hsa-miR-26b-5p,
hsa-miR-27a-3p, hsa-miR-27a-5p, hsa-miR-27b-3p, hsa-miR-27b-5p, hsa-miR-28-3p, hsa-miR-28-5p, hsa-miR-2861, hsa-miR-2909, hsa-miR-296-3p, hsa-miR-296-5p, hsa-miR-297, hsa-miR-298, hsa-miR-299-3p, hsa-miR-299-5p, hsa-miR-29a-3p, hsa-miR-29a-5p, hsa-miR-29b-1-5p, hsa-miR-29b-2-5p, hsa-miR-29b-3p, hsa-miR-29c-3p, hsa-miR-300, hsa-miR-301a-3p, hsa-miR-301a-5p, hsa-miR-301b-3p, hsa-miR-301b-5p,
hsa-miR-302a-3p, hsa-miR-302a-5p, hsa-miR-302b-3p, hsa-miR-302b-5p, hsa-miR-302c-3p, hsa-miR-302c-5p, hsa-miR-302d-3p, hsa-miR-302d-5p, hsa-miR-302e, hsa-miR-302f, hsa-miR-3064-3p, hsa-miR-3064-5p, hsa-miR-3065-3p, hsa-miR-3065-5p, hsa-miR-3074-3p, hsa-miR-3074-5p, hsa-miR-30a-3p, hsa-miR-30a-5p, hsa-miR-30b-3p, hsa-miR-30b-5p, hsa-miR-30c-1-3p, hsa-miR-30c-2-3p, hsa-miR-30c-5p, hsa-miR-30d-3p, hsa-miR-30d-5p,
hsa-miR-30e-3p, hsa-miR-30e-5p, hsa-miR-31-3p, hsa-miR-31-5p, hsa-miR-3116, hsa-miR-3117-3p, hsa-miR-3117-5p, hsa-miR-3118, hsa-miR-3119, hsa-miR-3120-3p, hsa-miR-3120-5p, hsa-miR-3121-3p, hsa-miR-3121-5p, hsa-miR-3122, hsa-miR-3123, hsa-miR-3124-3p, hsa-miR-3125, hsa-miR-3126-5p, hsa-miR-3127-3p, hsa-miR-3127-5p, hsa-miR-3128, hsa-miR-3129-3p, hsa-miR-3129-5p, hsa-miR-3130-3p, hsa-miR-3130-5p,
hsa-miR-3131, hsa-miR-3132, hsa-miR-3133, hsa-miR-3134, hsa-miR-3135a, hsa-miR-3135b, hsa-miR-3136-3p, hsa-miR-3136-5p, hsa-miR-3137, hsa-miR-3138, hsa-miR-3139, hsa-miR-3140-3p, hsa-miR-3140-5p, hsa-miR-3141, hsa-miR-3142, hsa-miR-3143, hsa-miR-3144-3p, hsa-miR-3144-5p, hsa-miR-3145-5p, hsa-miR-3146, hsa-miR-3147, hsa-miR-3148, hsa-miR-3149, hsa-miR-3150a-3p, hsa-miR-3150a-5p,
hsa-miR-3150b-3p, hsa-miR-3150b-5p, hsa-miR-3151-3p, hsa-miR-3151-5p, hsa-miR-3152-3p, hsa-miR-3152-5p, hsa-miR-3153, hsa-miR-3154, hsa-miR-3155a, hsa-miR-3155b, hsa-miR-3156-3p, hsa-miR-3156-5p, hsa-miR-3157-3p, hsa-miR-3157-5p, hsa-miR-3158-3p, hsa-miR-3158-5p, hsa-miR-3159, hsa-miR-3160-3p, hsa-miR-3160-5p, hsa-miR-3161, hsa-miR-3162-3p, hsa-miR-3162-5p, hsa-miR-3163, hsa-miR-3165, hsa-miR-3166,
hsa-miR-3167, hsa-miR-3168, hsa-miR-3169, hsa-miR-3170, hsa-miR-3171, hsa-miR-3173-3p, hsa-miR-3173-5p, hsa-miR-3174, hsa-miR-3175, hsa-miR-3176, hsa-miR-3177-3p, hsa-miR-3177-5p, hsa-miR-3178, hsa-miR-3179, hsa-miR-3180, hsa-miR-3180-3p, hsa-miR-3180-5p, hsa-miR-3181, hsa-miR-3182, hsa-miR-3183, hsa-miR-3184-3p, hsa-miR-3184-5p, hsa-miR-3185, hsa-miR-3187-3p, hsa-miR-3187-5p,
hsa-miR-3188, hsa-miR-3189-5p, hsa-miR-3190-3p, hsa-miR-3190-5p, hsa-miR-3191-3p, hsa-miR-3191-5p, hsa-miR-3192-3p, hsa-miR-3192-5p, hsa-miR-3193, hsa-miR-3194-3p, hsa-miR-3195, hsa-miR-3196, hsa-miR-3197, hsa-miR-3198, hsa-miR-3199, hsa-miR-32-3p, hsa-miR-32-5p, hsa-miR-3200-5p, hsa-miR-3201, hsa-miR-3202, hsa-miR-320a-3p, hsa-miR-320b, hsa-miR-320c, hsa-miR-320d, hsa-miR-320e,
hsa-miR-323a-3p, hsa-miR-323b-3p, hsa-miR-323b-5p, hsa-miR-324-3p, hsa-miR-324-5p, hsa-miR-326, hsa-miR-328-5p, hsa-miR-329-3p, hsa-miR-329-5p, hsa-miR-330-3p, hsa-miR-330-5p, hsa-miR-331-3p, hsa-miR-331-5p, hsa-miR-335-3p, hsa-miR-335-5p, hsa-miR-337-3p, hsa-miR-337-5p, hsa-miR-338-3p, hsa-miR-338-5p, hsa-miR-339-3p, hsa-miR-339-5p, hsa-miR-33a-3p, hsa-miR-33a-5p, hsa-miR-33b-3p, hsa-miR-33b-5p,
hsa-miR-340-3p, hsa-miR-340-5p, hsa-miR-342-3p, hsa-miR-342-5p, hsa-miR-345-3p, hsa-miR-345-5p, hsa-miR-346, hsa-miR-34a-3p, hsa-miR-34a-5p, hsa-miR-34b-3p, hsa-miR-34b-5p, hsa-miR-34c-3p, hsa-miR-34c-5p, hsa-miR-3529-3p, hsa-miR-3605-5p, hsa-miR-3606-3p, hsa-miR-3606-5p, hsa-miR-3609, hsa-miR-361-3p, hsa-miR-361-5p, hsa-miR-3611, hsa-miR-3612, hsa-miR-3613-3p, hsa-miR-3613-5p, hsa-miR-3614-3p,
hsa-miR-3614-5p, hsa-miR-3615, hsa-miR-3616-3p, hsa-miR-3616-5p, hsa-miR-3617-5p, hsa-miR-3618, hsa-miR-3619-5p, hsa-miR-362-3p, hsa-miR-362-5p, hsa-miR-3620-3p, hsa-miR-3620-5p, hsa-miR-3622a-3p, hsa-miR-3622a-5p, hsa-miR-3622b-3p, hsa-miR-3622b-5p, hsa-miR-363-3p, hsa-miR-363-5p, hsa-miR-3646, hsa-miR-3648, hsa-miR-3650, hsa-miR-3651, hsa-miR-3652, hsa-miR-3655, hsa-miR-3657, hsa-miR-3658,
hsa-miR-3659, hsa-miR-365a-3p, hsa-miR-365a-5p, hsa-miR-365b-3p, hsa-miR-365b-5p, hsa-miR-3660, hsa-miR-3661, hsa-miR-3662, hsa-miR-3663-5p, hsa-miR-3664-3p, hsa-miR-3664-5p, hsa-miR-3665, hsa-miR-3666, hsa-miR-3667-3p, hsa-miR-3667-5p, hsa-miR-3668, hsa-miR-367-3p, hsa-miR-367-5p, hsa-miR-3671, hsa-miR-3672, hsa-miR-3674, hsa-miR-3675-3p, hsa-miR-3677-5p, hsa-miR-3678-3p, hsa-miR-3679-3p,
hsa-miR-3679-5p, hsa-miR-3680-3p, hsa-miR-3680-5p, hsa-miR-3681-3p, hsa-miR-3681-5p, hsa-miR-3683, hsa-miR-3685, hsa-miR-3686, hsa-miR-3688-3p, hsa-miR-3688-5p, hsa-miR-3689a-3p, hsa-miR-3689a-5p, hsa-miR-3689b-3p, hsa-miR-3689b-5p, hsa-miR-3689c, hsa-miR-3689d, hsa-miR-3689e, hsa-miR-3689f, hsa-miR-369-3p, hsa-miR-3691-3p, hsa-miR-3691-5p, hsa-miR-3692-3p, hsa-miR-3692-5p, hsa-miR-370-3p, hsa-miR-370-5p,
hsa-miR-3714, hsa-miR-371a-5p, hsa-miR-371b-3p, hsa-miR-371b-5p, hsa-miR-372-3p, hsa-miR-372-5p, hsa-miR-373-3p, hsa-miR-373-5p, hsa-miR-374a-3p, hsa-miR-374a-5p, hsa-miR-374b-3p, hsa-miR-374b-5p, hsa-miR-374c-3p, hsa-miR-374c-5p, hsa-miR-375-3p, hsa-miR-376a-2-5p, hsa-miR-376a-3p, hsa-miR-376a-5p, hsa-miR-376b-3p, hsa-miR-376b-5p, hsa-miR-376c-3p, hsa-miR-376c-5p, hsa-miR-377-3p, hsa-miR-377-5p, hsa-miR-378a-3p,
hsa-miR-378a-5p, hsa-miR-378b, hsa-miR-378c, hsa-miR-378d, hsa-miR-378e, hsa-miR-378f, hsa-miR-378g, hsa-miR-378h, hsa-miR-378i, hsa-miR-379-3p, hsa-miR-380-3p, hsa-miR-380-5p, hsa-miR-381-3p, hsa-miR-382-3p, hsa-miR-382-5p, hsa-miR-383-3p, hsa-miR-383-5p, hsa-miR-384, hsa-miR-3908, hsa-miR-3909, hsa-miR-3910, hsa-miR-3911, hsa-miR-3912-5p, hsa-miR-3913-5p, hsa-miR-3915,
hsa-miR-3916, hsa-miR-3917, hsa-miR-3918, hsa-miR-3919, hsa-miR-3920, hsa-miR-3921, hsa-miR-3922-3p, hsa-miR-3922-5p, hsa-miR-3923, hsa-miR-3924, hsa-miR-3925-3p, hsa-miR-3925-5p, hsa-miR-3926, hsa-miR-3927-3p, hsa-miR-3927-5p, hsa-miR-3928-3p, hsa-miR-3928-5p, hsa-miR-3929, hsa-miR-3934-3p, hsa-miR-3934-5p, hsa-miR-3935, hsa-miR-3936, hsa-miR-3937, hsa-miR-3938, hsa-miR-3939,
hsa-miR-3940-3p, hsa-miR-3940-5p, hsa-miR-3941, hsa-miR-3942-3p, hsa-miR-3942-5p, hsa-miR-3943, hsa-miR-3944-5p, hsa-miR-3960, hsa-miR-3972, hsa-miR-3973, hsa-miR-3974, hsa-miR-3975, hsa-miR-3976, hsa-miR-3977, hsa-miR-3978, hsa-miR-409-3p, hsa-miR-410-3p, hsa-miR-410-5p, hsa-miR-411-3p, hsa-miR-411-5p, hsa-miR-412-3p, hsa-miR-421, hsa-miR-422a, hsa-miR-423-3p, hsa-miR-423-5p,
hsa-miR-424-5p, hsa-miR-425-3p, hsa-miR-425-5p, hsa-miR-4251, hsa-miR-4252, hsa-miR-4253, hsa-miR-4254, hsa-miR-4255, hsa-miR-4256, hsa-miR-4257, hsa-miR-4258, hsa-miR-4259, hsa-miR-4260, hsa-miR-4261, hsa-miR-4262, hsa-miR-4263, hsa-miR-4264, hsa-miR-4265, hsa-miR-4266, hsa-miR-4267, hsa-miR-4268, hsa-miR-4269, hsa-miR-4270, hsa-miR-4271, hsa-miR-4272,
hsa-miR-4273, hsa-miR-4275, hsa-miR-4276, hsa-miR-4277, hsa-miR-4278, hsa-miR-4279, hsa-miR-4280, hsa-miR-4281, hsa-miR-4282, hsa-miR-4283, hsa-miR-4284, hsa-miR-4285, hsa-miR-4286, hsa-miR-4287, hsa-miR-4288, hsa-miR-4289, hsa-miR-429, hsa-miR-4290, hsa-miR-4291, hsa-miR-4292, hsa-miR-4293, hsa-miR-4294, hsa-miR-4295, hsa-miR-4296, hsa-miR-4297,
hsa-miR-4298, hsa-miR-4300, hsa-miR-4301, hsa-miR-4302, hsa-miR-4303, hsa-miR-4306, hsa-miR-4307, hsa-miR-4308, hsa-miR-4309, hsa-miR-431-3p, hsa-miR-431-5p, hsa-miR-4310, hsa-miR-4311, hsa-miR-4312, hsa-miR-4313, hsa-miR-4314, hsa-miR-4315, hsa-miR-4316, hsa-miR-4317, hsa-miR-4318, hsa-miR-4319, hsa-miR-432-3p, hsa-miR-432-5p, hsa-miR-4320, hsa-miR-4322,
hsa-miR-4323, hsa-miR-4324, hsa-miR-4325, hsa-miR-4326, hsa-miR-4327, hsa-miR-4328, hsa-miR-4329, hsa-miR-433-3p, hsa-miR-4330, hsa-miR-4418, hsa-miR-4421, hsa-miR-4422, hsa-miR-4423-3p, hsa-miR-4423-5p, hsa-miR-4424, hsa-miR-4426, hsa-miR-4427, hsa-miR-4428, hsa-miR-4429, hsa-miR-4430, hsa-miR-4431, hsa-miR-4432, hsa-miR-4433a-3p, hsa-miR-4433a-5p, hsa-miR-4433b-3p,
hsa-miR-4433b-5p, hsa-miR-4434, hsa-miR-4435, hsa-miR-4436a, hsa-miR-4436b-3p, hsa-miR-4436b-5p, hsa-miR-4437, hsa-miR-4438, hsa-miR-4439, hsa-miR-4441, hsa-miR-4443, hsa-miR-4445-3p, hsa-miR-4445-5p, hsa-miR-4446-3p, hsa-miR-4446-5p, hsa-miR-4447, hsa-miR-4448, hsa-miR-4449, hsa-miR-4450, hsa-miR-4451, hsa-miR-4452, hsa-miR-4453, hsa-miR-4455, hsa-miR-4457, hsa-miR-4458,
hsa-miR-4463, hsa-miR-4464, hsa-miR-4465, hsa-miR-4466, hsa-miR-4467, hsa-miR-4468, hsa-miR-4469, hsa-miR-4470, hsa-miR-4471, hsa-miR-4472, hsa-miR-4473, hsa-miR-4474-3p, hsa-miR-4475, hsa-miR-4476, hsa-miR-4477a, hsa-miR-4477b, hsa-miR-4478, hsa-miR-4479, hsa-miR-4480, hsa-miR-4481, hsa-miR-4482-3p, hsa-miR-4482-5p, hsa-miR-4483, hsa-miR-4484, hsa-miR-4485-5p,
hsa-miR-4486, hsa-miR-4487, hsa-miR-4488, hsa-miR-4490, hsa-miR-4491, hsa-miR-4492, hsa-miR-4493, hsa-miR-4494, hsa-miR-4495, hsa-miR-4496, hsa-miR-4498, hsa-miR-4499, hsa-miR-449a, hsa-miR-449b-5p, hsa-miR-449c-3p, hsa-miR-449c-5p, hsa-miR-4500, hsa-miR-4501, hsa-miR-4502, hsa-miR-4503, hsa-miR-4504, hsa-miR-4505, hsa-miR-4506, hsa-miR-4507, hsa-miR-4509,
hsa-miR-450a-1-3p, hsa-miR-450a-2-3p, hsa-miR-450a-5p, hsa-miR-450b-3p, hsa-miR-450b-5p, hsa-miR-4510, hsa-miR-4511, hsa-miR-4512, hsa-miR-4513, hsa-miR-4514, hsa-miR-4516, hsa-miR-4517, hsa-miR-4518, hsa-miR-4519, hsa-miR-451b, hsa-miR-452-5p, hsa-miR-4520-2-3p, hsa-miR-4520-3p, hsa-miR-4521, hsa-miR-4522, hsa-miR-4524a-3p, hsa-miR-4524a-5p, hsa-miR-4524b-3p, hsa-miR-4524b-5p, hsa-miR-4525,
hsa-miR-4526, hsa-miR-4527, hsa-miR-4528, hsa-miR-4529-3p, hsa-miR-4530, hsa-miR-4531, hsa-miR-4533, hsa-miR-4534, hsa-miR-4536-5p, hsa-miR-4537, hsa-miR-4538, hsa-miR-4539, hsa-miR-454-3p, hsa-miR-454-5p, hsa-miR-4540, hsa-miR-455-3p, hsa-miR-455-5p, hsa-miR-4632-3p, hsa-miR-4632-5p, hsa-miR-4633-3p, hsa-miR-4634, hsa-miR-4635, hsa-miR-4637, hsa-miR-4638-3p, hsa-miR-4638-5p,
hsa-miR-4639-3p, hsa-miR-4639-5p, hsa-miR-4640-3p, hsa-miR-4640-5p, hsa-miR-4641, hsa-miR-4642, hsa-miR-4643, hsa-miR-4644, hsa-miR-4645-3p, hsa-miR-4645-5p, hsa-miR-4646-3p, hsa-miR-4646-5p, hsa-miR-4647, hsa-miR-4648, hsa-miR-4649-3p, hsa-miR-4649-5p, hsa-miR-4650-3p, hsa-miR-4650-5p, hsa-miR-4651, hsa-miR-4652-3p, hsa-miR-4652-5p, hsa-miR-4653-3p, hsa-miR-4653-5p, hsa-miR-4655-5p, hsa-miR-4656,
hsa-miR-4657, hsa-miR-4658, hsa-miR-4659a-3p, hsa-miR-4659a-5p, hsa-miR-4659b-3p, hsa-miR-4659b-5p, hsa-miR-466, hsa-miR-4660, hsa-miR-4662a-3p, hsa-miR-4662a-5p, hsa-miR-4662b, hsa-miR-4663, hsa-miR-4664-5p, hsa-miR-4665-5p, hsa-miR-4666a-3p, hsa-miR-4666a-5p, hsa-miR-4666b, hsa-miR-4667-3p, hsa-miR-4667-5p, hsa-miR-4668-3p, hsa-miR-4668-5p, hsa-miR-4669, hsa-miR-4670-3p, hsa-miR-4670-5p, hsa-miR-4671-3p,
hsa-miR-4671-5p, hsa-miR-4672, hsa-miR-4673, hsa-miR-4675, hsa-miR-4676-3p, hsa-miR-4676-5p, hsa-miR-4677-3p, hsa-miR-4677-5p, hsa-miR-4678, hsa-miR-4679, hsa-miR-4680-3p, hsa-miR-4680-5p, hsa-miR-4681, hsa-miR-4682, hsa-miR-4683, hsa-miR-4684-3p, hsa-miR-4684-5p, hsa-miR-4685-3p, hsa-miR-4685-5p, hsa-miR-4686, hsa-miR-4687-3p, hsa-miR-4687-5p, hsa-miR-4688, hsa-miR-4689, hsa-miR-4690-3p,
hsa-miR-4690-5p, hsa-miR-4691-3p, hsa-miR-4691-5p, hsa-miR-4692, hsa-miR-4693-3p, hsa-miR-4693-5p, hsa-miR-4694-3p, hsa-miR-4695-3p, hsa-miR-4695-5p, hsa-miR-4696, hsa-miR-4697-3p, hsa-miR-4697-5p, hsa-miR-4698, hsa-miR-4699-3p, hsa-miR-4699-5p, hsa-miR-4700-3p, hsa-miR-4700-5p, hsa-miR-4701-3p, hsa-miR-4701-5p, hsa-miR-4703-3p, hsa-miR-4703-5p, hsa-miR-4704-3p, hsa-miR-4704-5p, hsa-miR-4706, hsa-miR-4707-3p,
hsa-miR-4707-5p, hsa-miR-4708-3p, hsa-miR-4708-5p, hsa-miR-4709-3p, hsa-miR-4709-5p, hsa-miR-4710, hsa-miR-4711-3p, hsa-miR-4711-5p, hsa-miR-4712-3p, hsa-miR-4712-5p, hsa-miR-4713-3p, hsa-miR-4713-5p, hsa-miR-4714-3p, hsa-miR-4714-5p, hsa-miR-4715-3p, hsa-miR-4716-3p, hsa-miR-4716-5p, hsa-miR-4717-3p, hsa-miR-4717-5p, hsa-miR-4719, hsa-miR-4720-3p, hsa-miR-4720-5p, hsa-miR-4721, hsa-miR-4722-3p, hsa-miR-4722-5p

microRNA set: DNA-binding transcription factor activity (GO:0003700)
